Organism: Rattus norvegicus
Source: Alliance of Genome Resources disease annotations
Evidence codes: IEA electronic annotation

Associated genes (2):
- Gtf2h5 (general transcription factor IIH subunit 5): implicated via orthology, IEA based on GTF2H5 (Hsa)
- LOC120103497 (general transcription factor IIH subunit 5-like): implicated via orthology, IEA based on GTF2H5 (Hsa)

Disease: photosensitive trichothiodystrophy 3
A photosensitive trichothiodystrophy that has material basis in homozygous or compound heterozygous mutation in the GTF2H5 gene on chromosome 6q25.3.
Identifier: DOID:0111871
Synonyms: trichothiodystrophy, complementation group A; TTD3; TTDA
Parent terms: is a autosomal recessive disease; is a photosensitive trichothiodystrophy
